Paronychia
Homo sapiens, Human Phenotype Ontology gene annotations

The nail disease paronychia is an often-tender bacterial or fungal hand infection or foot infection where the nail and skin meet at the side or the base of a finger or toenail. The infection can start suddenly (acute paronychia) or gradually (chronic paronychia).

Identifier: HP:0001818
Parent terms: is a Abnormal periungual morphology

Genes with this phenotype in their diseases (18):
- ADAM17 (ADAM metallopeptidase domain 17): inflammatory skin and bowel disease, neonatal, 1 (OMIM:614328, 2/2)
- BLM (BLM RecQ like helicase): Bloom syndrome (ORPHA:125, occasional)
- CEBPE (CCAAT enhancer binding protein epsilon): immunodeficiency 108 (OMIM:260570, 3/3)
- ITPR3 (inositol 1,4,5-trisphosphate receptor type 3): immunodeficiency 133 (OMIM:621254, 1/1)
- KIF1A (kinesin family member 1A): neuropathy, hereditary sensory and autonomic, type 2A (OMIM:201300)
- KRT16 (keratin 16): Pachyonychia congenita (ORPHA:2309, occasional)
- KRT17 (keratin 17): Pachyonychia congenita (ORPHA:2309, occasional)
- KRT6A (keratin 6A): Pachyonychia congenita (ORPHA:2309, occasional)
- KRT6B (keratin 6B): Pachyonychia congenita (ORPHA:2309, occasional)
- LAMA3 (laminin subunit alpha 3): Severe generalized junctional epidermolysis bullosa (ORPHA:79404, frequent)
- LAMB3 (laminin subunit beta 3): Severe generalized junctional epidermolysis bullosa (ORPHA:79404, frequent)
- LAMC2 (laminin subunit gamma 2): Severe generalized junctional epidermolysis bullosa (ORPHA:79404, frequent)
- MBTPS1 (membrane bound transcription factor peptidase, site 1): cataract, alopecia, oral mucosal disorder, and psoriasis-like syndrome (OMIM:621252, 2/2)
- RETREG1 (reticulophagy regulator 1): neuropathy, hereditary sensory and autonomic, type 2A (OMIM:201300)
- SCN9A (sodium voltage-gated channel alpha subunit 9): neuropathy, hereditary sensory and autonomic, type 2A (OMIM:201300)
- SLC39A4 (solute carrier family 39 member 4): Acrodermatitis enteropathica (ORPHA:37, frequent); acrodermatitis enteropathica (OMIM:201100)
- STAT3 (signal transducer and activator of transcription 3): Autosomal dominant hyper-IgE syndrome due to STAT3 deficiency (ORPHA:2314, frequent)
- WNK1 (WNK lysine deficient protein kinase 1): neuropathy, hereditary sensory and autonomic, type 2A (OMIM:201300)
